Chemical Carcinogenesis
Homo sapiens, Harmonizome dataset DisGeNET Gene-Phenotype Associations

Link: https://www.disgenet.org/browser/0/1/0/C0596321
Set type: phenotype
Association: gene-phenotype associations curated from genetic association studies
Measurement: genetic association by data aggregation from genome-wide association and other genetic association studies

Genes (69):
CLDN16, PPIG, CDKN2A, CYP4F3, PTAFR, AHR, GSN, SLIT2, MCM7, ERBB2, RIPK4, YWHAZ, PLA2G1B, CYP1A2, SPARC, ATXN1, METTL3, SPATC1L, WNT1, NANOG, PTGS2, HPGDS, HMOX1, IL1A, KEAP1,
ERBB3, MGMT, CASP3, IRS2, DEK, RAD51, MAP3K8, CXCL14, PLAT, SRF, CYP2A7, PPARA, GABPA, TP53, MT-CO2, INSR, NQO1, SND1, HRAS, BCL2, CYP1A1, RAC1, IL18R1, SETD1A, CYP2A6,
CBR1, CYP1B1, KLKB1, CYP3A4, KRT14, CDCP1, CYP2A13, CYP2D6, SMAD7, IL10, IL1B, NANOGP8, PLB1, PTPA, NFE2L2, RALBP1, EBI3, PCSK6, NR1I2
